Transcription factor: ASCL2 (achaete-scute family bHLH transcription factor 2)
Species: Homo sapiens
Database: ChEA3, Enrichr query co-occurrence library
Content: the 300 genes that most often appear with the factor in gene lists submitted for enrichment analysis

Co-occurring genes (299):
BHLHE40, FOS, PTP4A3, CXCL10, AURKB, GDF15, HOOK2, EGR1, NCOA3, ATF3, TINAGL1, CSTB, ADM, ITM2C, MAFB, CEBPA, ISG15, NPPC, MYB, JUN, KLF4, MT2A, TGFBI, GADD45B, CACNA1A,
DDIT4, IRF7, LGALS1, PLPPR3, IFITM3, THBS1, FOXQ1, IGFBP4, HOOK1, SLC7A5, CELSR1, GATA3, ID2, TESC, NR4A2, GBP2, IRF1, IER3, CKB, CFD, PTGS2, MELTF, PRSS23, CYP1B1, IRF8,
CCL5, LRIG1, TNFSF10, JUNB, CEBPD, EFNA2, CCR7, BCL3, RASD1, IGFBP2, LEF1, PSMB9, PHLDA2, PMAIP1, TENT5C, IGFBP3, DUSP5, EGR2, CD44, STAT1, HOPX, ELF3, S100A9, CPA4, ID1,
TXNIP, CHEK2, CDKN1A, CCN1, CDKN1C, MRTFA, HSPB1, CA2, LGALS13, KLF2, KLF6, LY6E, CCND2, SLC16A3, EDN1, ISG20, SLC2A1, ESR1, DSP, PXDN, RGS16, ETS2, SERPINE1, KRT19, RSAD2,
NDRG1, CLDN3, BTG2, FOSL2, GADD45G, RUNX1, ZBTB16, STC2, SOX9, IFIT3, SOCS3, CEBPB, LOXL2, ZFP36, BCL11B, BCL6, MYC, DDR2, EOMES, SOCS2, ADRA2A, LCN2, NFE2L3, EGR3, CCND1,
G0S2, DUSP2, VAV3, FOXC1, CADM1, ATP2A3, MUC1, VSIG2, FANCA, CLIC3, FBP1, S100A6, LPAR1, REXO2, DLEC1, IFIT2, CDCA7, PRNP, OASL, FOSB, PCDHB16, NEURL1, RUNX3, PPARG, IRX3,
PITX1, TOX4, DUSP12, CD14, GFI1, BMP7, ANPEP, EPAS1, CD38, FZD9, IL1RN, UBE2L6, OAS2, ADAM8, IFITM1, TAGLN, PPP1R1B, CXXC1, SLC6A2, CXCR4, FGFR3, EGLN3, KRT7, DPYSL2, RET,
KLF5, LFNG, SGK1, ITGB2, RXRA, RGS2, AQP3, PRDM1, GATD3, CITED4, MMP9, SGK3, TCEA3, ADGRG1, NFIX, TFF3, DUSP6, AHNAK, LGALS12, IFIT1, HHAT, ESPN, MARCKSL1, SMIM29, FOSL1,
OSER1, ANXA1, INSM1, E2F2, LMO2, HIC1, S100A8, ETS1, CALHM6, PTGER4, MX1, HES6, CRABP2, SPHK1, ABCB1, GATA2, APOE, GJB2, ID3, TACSTD2, CNRIP1, POLR2D, TFAP2C, CDX2, MAF,
RRM2, LGALS3, PRKCSH, MLF2, NUPR1, ACTA2, SLCO4A1, PKN1, GC, PHLDA1, VDR, PDGFB, MAPK13, ANK1, TSC22D3, COL1A1, FADS1, S100A4, KCNQ1, BIRC5, LGALS3BP, SOX4, EPHX1, TBX3, HPGD,
KRT23, TNFAIP2, GALNT6, PDPK1, VIM, SLC27A2, RARA, SNAI1, FST, IL1R2, MSX2, SERPINB8, TRIB3, TGM2, FSCN1, IGF2, IGFBP6, C3, CASZ1, SFRP1, SEC14L2, OAS1, CCL20, BST2, ADORA2B,
ABCC3, IFI27, SMAD3, ICAM1, LIF, ALDH1A1, MYOF, IFI44, MMP25, CXCL14, ANKRD22, ANXA2, TNFAIP3, HECA, GBP4, CRISPLD2, CASP1, RUNX2, PFKFB3, UBE2C, MCOLN2, CDH15, BIRC3, CITED2
